Organism: Homo sapiens
Source: ChEA3, GTEx co-expression library
Content: the 300 genes whose expression follows the factor's most closely across GTEx samples

Co-expressed genes (300):
INTS6L LUC7L3 DDX17 WDR33 ZNF793 PNISR ZNF767P POGZ ZNF606 GOLGA8A ZMYM6 ZNF37BP KMT2A ZNF182 TUBGCP6 PAN3 PRPF39 NKTR ZRANB2 SNRNP70 OSGEP DMTF1 SRSF11 ZNF418 C2CD5
LENG8 SFI1 RAD51-AS1 CROCCP3 TIA1 DOP1A MED23 ZNF493 BPTF CPSF6 SRSF5 PRPF38B ARGLU1 ANKZF1 KDM4C ZBED5 USP48 MFSD8 CIRBP TSC1 RNF139-DT NISCH ZNF175 PAXBP1 PLXNA3
DIDO1 ZNF789 ZNF549 CREBZF GIGYF1 CCNL2 ZNF133 TRIM52 MRNIP HECTD4 HPS4 ZNF528 PSMA3-AS1 PWWP2A CEP295 RIC3 EME2 STX16 ZNF211 LINC01089 RBM25 AFG3L1P QSOX2 KHDC4 ZNF12
UNK RBM39 RBM26 ZFP14 PRR12 ZNF655 MATCAP1 LINC01772 ZNF551 SF3B1 TNFRSF25 CABIN1 ZNF540 RBM5 ING5 ZNF248 ZNF790-AS1 PNN SYNE1 NSD3 SLC24A5 AP1G2 EDC4 HNRNPA3 TSC2
RHOT2 MCM3AP-AS1 MUTYH SETD5 MXD4 ZNF337 PLCG1 ZNF157 ZNF862 ARVCF EML5 MAPK8IP3 IP6K2 ZNF585B CAPRIN2 ILF3 PCGF3 PLEKHG5 RTEL1 OGA ZNF83 WAC PLA2G4B ZNF250 METTL3
EXOSC10 RBM33 CERS5 NVL EPM2AIP1 TRMT9B ZNF226 MIR4453HG CRAMP1 ZNF875 PRANCR XKR7 ANKRD49 PUM2 CCNT2 CLK2 TARDBP PRKCZ-AS1 UHRF2 ERCC3 MTCL2 ZNF140 ZNF334 EMC3 ZNF506
WDR11 CDK13 CEP95 MAP3K12 CD47 HNRNPA1L2 AGO3 PCDHA2 L3MBTL1 ZNF512 HNRNPH1 ZNF662 TNRC6A ZNF251 ING4 ZNF607 ZNF382 PRKRIP1 RALGAPB OGT ATN1 TMEM147-AS1 SFPQ RTL5 KRABD5
SLC25A27 ZNF785 ZNF461 ZNF638 DDX39B ZNF207 ZNF589 TMC2 PLXNB2 SH2B1 C20orf204 ZBED8 CTC1 WDR19 ZNF266 ZNF780B PKD1 LINC02210 TOP2B PHC1 YTHDC2 ZC3H11A ZNF841 CLK4 CHD8
MORN1 SRRM2 TCERG1 PAXIP1-DT TAS2R14 SKI PRRC2B GNB3 SEPTIN7P2 ULK3 DGKE HNRNPDL CARMIL3 CELSR3 ZNF335 HINFP POLE4 CXXC1 SFXN3 MRPL24 SEC31B MAML1 HNRNPH3 PPWD1 TPCN1
TLE2 KLHL3 NUMA1 CCDC175 SRRM1 SRCAP CCDC183-AS1 ZNF732 STRCP1 STRC MSANTD2 CENPT REV1 SLC35F4 SRSF1 MON2 SMARCAD1 C2orf15 RBM4B GRIPAP1 LDLRAP1 ZNF781 SMPD4 ZNF544 PAXIP1
DFFB MTMR4 CNPY1 BCLAF1 LEMD2 LRCH1 ZNF37A SPIN3 DDX5 ZFC3H1 WSCD2 RPL32P3 ZNF135 USP20 ZNF682 KMT5B TAS2R4 ZNF441 DTX3 TFAP2E TRRAP CEP44 PPIP5K1 ZNF446 ZNF559
BARHL2 ZNF660 FLVCR1 PLCB4 CDK5RAP3 GTF3C6 U2SURP ZIC3 POU2F1 ZFP30 PRPF3 ZNF286B ANKS6 GABRA6 GPRASP1 THOC1 MTCL1 FCSK POLR2E ZNF738 CDRT4 MTERF4 DDX56 LRRC74BNL INTS11

Transcription factor: ZNF439 (zinc finger protein 439)
